Organism: Mus musculus
Source: SMPDB, Enrichment Map gene sets
Note: members projected from human orthologs

Genes (5):
- Cda (cytidine deaminase)
- Ces1d (carboxylesterase 1D)
- Slc28a1 (solute carrier family 28 (sodium-coupled nucleoside transporter), member 1)
- Tymp (thymidine phosphorylase)
- Tyms (thymidylate synthase)

Pathway: Capecitabine Metabolism Pathway
Identifier: SMP0000607
